GO term: Glc3Man9GlcNAc2 oligosaccharide glucosidase activity
Species: Xenopus laevis
Database: Gene Ontology annotations
Description: Catalysis of the exohydrolysis of the non-reducing terminal glucose residue in the mannosyl-oligosaccharide Glc(3)Man(9)GlcNAc(2).
Identifier: GO:0004573
Synonyms: mannosyl-oligosaccharide glucosidase (processing A-glucosidase I) activity; trimming glucosidase I
Parent terms: is a alpha-glucosidase activity
Aspect: molecular function
Evidence codes: IEA electronic annotation

Genes annotated directly (1):
- mogs.L (mannosyl-oligosaccharide glucosidase L homeolog): enables, IEA
